Organism: Xenopus laevis
Source: Gene Ontology annotations
Aspect: molecular function
Evidence codes: IEA electronic annotation

Genes annotated directly (2):
- nes.L (nestin L homeolog): enables, IEA
- nes.S (nestin S homeolog): enables, IEA

GO term: intermediate filament binding
Binding to an intermediate filament, a distinct elongated structure, characteristically 10 nm in diameter, that occurs in the cytoplasm of higher eukaryotic cells. Intermediate filaments form a fibrous system, composed of chemically heterogeneous subunits and involved in mechanically integrating the various components of the cytoplasmic space.
Identifier: GO:0019215
Parent terms: is a binding
